# PMC4366019-pone.0116096.s005.xlsx-Primary Positives NOT retested-Primary S6P Positives NOT Selected For Retesting With The 4 Individual RNAi Used In The Intial Screen NR4A2

Organism: Homo sapiens
Source: Enrichr library Rummagene transcription factors
Set type: gene sets mined from supplementary tables of open-access papers
Resource: https://rummagene.com/

Genes (197):
BIN2, RRAGB, KLHL26, POLR3G, GPATCH1, TGM6, USP43, DLX1, ZNF410, PROCA1, CCDC24, IFNA5, IFNA7, RFPL2, GRB7, LPAR5, DNHD1, TTC7B, PCDHB8, RFPL4A, ABCA13, TELO2, ANKRD35, RFPL4AL1, RIDA,
IGFL2, FXYD3, B3GALT2, CGB2, CGB8, TREM2, CELA2A, IFNA2, VMAC, CELA3A, PSMA8, IFNA21, SMU1, ANG, CDKN2A, POLR2A, GNG5, IFNA14, RPS13, GNG5B, CCL4L1, IFNA8, IFNA13, CFAP57, SLC38A6,
ZNF558, TMEM51, PGM1, IFNA6, PNPLA7, CGB7, CWF19L2, EIF4E1B, IKZF4, ATP6AP2, GPR84, MTMR10, MINDY1, CRIPT, NPEPPS, IFNA10, SIKE1, ACYP1, PLA2G2F, MSANTD3-TMEFF1, ZNF407, OR1F2P, CCDC33, HTRA1, NAA30,
SLU7, IFNA1, CCL4, ZNF557, CGB1, RCAN2, COLEC10, ZFP2, ZNF512B, INTS6, SLC22A15, FLOT1, GSC, IGFL4, POU3F2, PYCR2, TMEFF1, LYSMD4, RNF169, KCNMB2, PLSCR5, NDUFC1, ASB12, KLHDC3, SLC22A9,
RNF121, ANKHD1-EIF4EBP3, GOLPH3, ZNF583, SERPINB10, ADAM21, CCL4L2, POLR3F, TSLIG3C, ANO3, STRIP2, CNIH3, ALYREF, ZSWIM3, CELA2B, SAMD11, OR1F1, ABCG2, ASIC2, IFNA16, RHOQ, RFPL1, PNLIPRP2, TBC1D4, MCM10,
APOH, SYNJ2BP, LGALS9C, MOB3C, ATP5MGL, IGFL3, CIAO3, CDC42EP5, RFPL3, CGB3, ACSS1, LGALS9B, ANXA9, TOR1AIP2, OR1L6, SLC39A1, IFNA4, GNGT2, CHAF1B, RDH12, KRT25, CMTM2, ADIPOR1, PCDHGA2, DEFA5,
ARCN1, LYPLAL1, SLC22A25, HELT, TSC22D2, CGB5, ATP5MG, NMRAL1, BMP8A, ADIG, ARHGAP11A, LSM14B, TICAM1, TMED6, IFNA17, LRRC59, LHB, LCN15, RNF215, ZNF420, DNM2, BMP8B, SLAMF7, PCDHB13, CELA3B,
DNAI7, EIF4G3, SHISA4, PABPC5, GPR119, MMP8, ADAP2, NDUFA7, OR1L4, ZMAT5, CENPT, OR1I1, PAIP1, LGALS9, OSBPL2, SLC22A10, BNIPL, KCTD4, ANKHD1, ASB15, SLCO4C1, EYA3

Study: PMC4366019
